decreased a-wave amplitude
Rattus norvegicus, Rat Genome Database, Mammalian Phenotype annotations

reduction in the size (height or maximum displacement) of the a-wave as measured in the electroretinogram

Identifier: MP:0012143
Synonyms: attenuated a wave amplitude; reduced a wave amplitude
Parent terms: is a abnormal a-wave amplitude

Genes whose perturbation gives this phenotype (1):
- Cacna1f (calcium voltage-gated channel subunit alpha1 F): PMID:18246026
